Disease: cardiomyopathy
Species: Mus musculus
Database: Alliance of Genome Resources disease annotations
Description: A heart disease and a myopathy that is characterized by deterioration of the function of the heart muscle.
Identifier: DOID:0050700
Synonyms: cardiomyopathies; cardiomyopathy with or without skeletal myopathy; Myocardial Disease; Myocardial Diseases; Myocardiopathies; Myocardiopathy
Parent terms: is a heart disease
Child terms with annotated genes: Keshan disease (7); Danon disease (1); intrinsic cardiomyopathy (429); neurodevelopmental disorder with cardiomyopathy, spasticity, and brain abnormalities (1); adult-onset myofibrillar myopathy 2A (4); mitochondrial DNA depletion syndrome 12a (1); Sengers syndrome (5); mitochondrial DNA depletion syndrome 12b (3); congenital myopathy 5 (1); autosomal recessive limb-girdle muscular dystrophy type 2D (2); linear skin defects with multiple congenital anomalies 3 (2); Uruguay faciocardiomusculoskeletal syndrome (1); endocardial fibroelastosis (18); endomyocardial fibrosis (6); Kearns-Sayre syndrome (1); systemic primary carnitine deficiency disease (2); extrinsic cardiomyopathy (70); myocarditis (64); Atrial Dilation and Standstill (2)
Further genes annotated only to more specific terms: 383
Evidence codes: IEA electronic annotation; TAS traceable author statement

Associated genes (355):
- A2m: marker via orthology, IEA based on A2m (Rno)
- Ace (angiotensin I converting enzyme): marker via orthology, IEA based on Ace (Rno)
- Ace2: implicated via orthology, IEA based on Ace2 (Rno)
- Acsl1: implicated, TAS (Tg(Myh6-Acsl1)O7Jesc) PMID:11285300
- Acvr2b: implicated via orthology, IEA based on ACVR2B (Hsa)
- Ada: implicated via orthology, IEA based on Ada (Rno)
- Adam10: marker via orthology, IEA based on Adam10 (Rno)
- Adcy3: marker via orthology, IEA based on Adcy3 (Rno)
- Adipoq: marker via orthology, IEA based on ADIPOQ (Hsa); IEA based on Adipoq (Rno) | implicated via orthology, IEA based on ADIPOQ (Hsa)
- Adipor1: marker via orthology, IEA based on Adipor1 (Rno)
- Adrb1: implicated via orthology, IEA based on Adrb1 (Rno)
- Adrb2 (adrenergic receptor, beta 2): implicated via orthology, IEA based on Adrb2 (Rno)
- Ager: marker via orthology, IEA based on Ager (Rno)
- Agl: implicated via orthology, IEA based on Agl (Rno)
- Agtr1a: marker via orthology, IEA based on Agtr1a (Rno)
- Ahr: implicated via orthology, IEA based on Ahr (Rno)
- Aifm1: marker via orthology, IEA based on Aifm1 (Rno)
- Akt1: implicated via orthology, IEA based on Akt1 (Rno)
- Akt2: implicated via orthology, IEA based on Akt2 (Rno)
- Alox5: implicated via orthology, IEA based on Alox5 (Rno)
- Amn: implicated via orthology, IEA based on Amnionless (Dme)
- Angpt2: marker via orthology, IEA based on Angpt2 (Rno)
- Ank1 (ankyrin 1, erythroid): implicated via orthology, IEA based on Ank1 (Rno)
- Ank2: implicated via orthology, IEA based on Ank2 (Rno)
- Ankrd1: marker via orthology, IEA based on Ankrd1 (Rno)
- Anxa1: marker via orthology, IEA based on Anxa1 (Rno) | implicated via orthology, IEA based on ANXA1 (Hsa)
- Apex1: marker via orthology, IEA based on Apex1 (Rno)
- Araf: implicated via orthology, IEA based on Raf (Dme)
- Arrb2: marker via orthology, IEA based on Arrb2 (Rno)
- Asah2: implicated via orthology, IEA based on CDase (Dme)
- Atf3: marker via orthology, IEA based on Atf3 (Rno)
- Atp2a1: implicated via orthology, IEA based on Atp2a1 (Rno)
- Atp2a2: marker via orthology, IEA based on Atp2a2 (Rno)
- Atp5f1b: marker via orthology, IEA based on Atp5f1b (Rno)
- Atp5f1d: marker via orthology, IEA based on Atp5f1d (Rno)
- Atp6v0d1: implicated, TAS (Atp6v0d1<em1Nju>) PMID:38505620
- Atp7a: implicated via orthology, IEA based on Atp7a (Rno)
- b2b2153Clo: implicated, TAS (b2b2153Clo)
- Bad: marker via orthology, IEA based on Bad (Rno)
- Bag3: implicated via orthology, IEA based on bag3 (Dre)
- Bax: marker via orthology, IEA based on Bax (Rno)
- Bcl2: marker via orthology, IEA based on Bcl2 (Rno)
- Bcl2l1: implicated via orthology, IEA based on Bcl2l1 (Rno)
- Becn1: implicated via orthology, IEA based on Becn1 (Rno)
- Bid: marker via orthology, IEA based on Bid (Rno)
- Blk: marker via orthology, IEA based on Blk (Rno)
- Bnip3: implicated via orthology, IEA based on Bnip3 (Rno)
- Braf: implicated via orthology, IEA based on Raf (Dme)
- Brd4: marker via orthology, IEA based on Brd4 (Rno)
- Btg2 (BTG anti-proliferation factor 2): marker via orthology, IEA based on Btg2 (Rno)
- C3: marker via orthology, IEA based on C3 (Rno)
- Casp12: marker via orthology, IEA based on Casp12 (Rno)
- Casp3: implicated via orthology, IEA based on Casp3 (Rno)
- Casp7: marker via orthology, IEA based on Casp7 (Rno)
- Casp8 (caspase 8): marker via orthology, IEA based on Casp8 (Rno)
- Casp9: marker via orthology, IEA based on Casp9 (Rno)
- Casq2 (calsequestrin 2): implicated via orthology, IEA based on Casq2 (Rno)
- Casr: implicated via orthology, IEA based on Casr (Rno)
- Cast: marker via orthology, IEA based on Cast (Rno) | implicated via orthology, IEA based on CAST (Hsa)
- Cat: marker via orthology, IEA based on Cat (Rno)
- Ccl2: marker via orthology, IEA based on Ccl2 (Rno)
- Ccr2: marker via orthology, IEA based on CCR2 (Hsa)
- Ccr5: marker via orthology, IEA based on CCR5 (Hsa)
- Cfl1: marker via orthology, IEA based on Cfl1 (Rno)
- Cflar: marker via orthology, IEA based on Cflar (Rno)
- Chit1: marker via orthology, IEA based on Chit1 (Rno)
- Cnr1: implicated via orthology, IEA based on Cnr1 (Rno)
- Cnr2: implicated via orthology, IEA based on Cnr2 (Rno)
- Coa6 (cytochrome c oxidase assembly factor 6): implicated via orthology, IEA based on COA6 (Sce)
- Col15a1: implicated via orthology, IEA based on Mp (Dme)
- Col18a1: implicated via orthology, IEA based on Mp (Dme)
- Crebbp: marker via orthology, IEA based on Crebbp (Rno)
- Crp: marker via orthology, IEA based on Crp (Rno)
- Ctnnb1: marker via orthology, IEA based on Ctnnb1 (Rno)
- Cx3cr1: marker via orthology, IEA based on CX3CR1 (Hsa)
- Cxcl1: implicated via orthology, IEA based on Cxcl1 (Rno)
- Cxcl2: implicated via orthology, IEA based on Cxcl2 (Rno)
- Cxcl5 (C-X-C motif chemokine ligand 5): implicated via orthology, IEA based on Cxcl6 (Rno)
- Cxcr4: implicated, TAS (Cxcr4<tm2Yzo>) PMID:31071921
- Des: implicated, TAS (Des<tm1Cba>) PMID:11827695
- Dgat1: implicated via orthology, IEA based on DGAT1 (Hsa)
- Doc2a: implicated via orthology, IEA based on Rph (Dme)
- Doc2b: implicated via orthology, IEA based on Rph (Dme)
- Doc2g: implicated via orthology, IEA based on Rph (Dme)
- Dtna: implicated via orthology, IEA based on DTNA (Hsa)
- Ece1: marker via orthology, IEA based on Ece1 (Rno)
- Edn1: marker via orthology, IEA based on Edn1 (Rno)
- Ednra: implicated via orthology, IEA based on Ednra (Rno)
- Ednrb: implicated via orthology, IEA based on Ednrb (Rno)
- Egfbp2: implicated via orthology, IEA based on KLK1 (Hsa)
- Egfr: implicated via orthology, IEA based on Egfr (Dme)
- Elac2: implicated via orthology, IEA based on RNaseZ (Dme)
- Ep300: marker via orthology, IEA based on EP300 (Hsa)
- Epas1: implicated via orthology, IEA based on EPAS1 (Hsa)
- Erbb2: marker via orthology, IEA based on Erbb2 (Rno) | implicated via orthology, IEA based on Egfr (Dme)
- Erbb3: implicated via orthology, IEA based on Egfr (Dme)
- Erbb4: implicated via orthology, IEA based on Egfr (Dme) | marker via orthology, IEA based on Erbb4 (Rno)
- Esr1: implicated via orthology, IEA based on Esr1 (Rno)
- Fadd: marker via orthology, IEA based on Fadd (Rno)
- Fas (Fas cell surface death receptor): implicated via orthology, IEA based on Fas (Rno)
- Fkbp1b: marker via orthology, IEA based on Fkbp1b (Rno)
- Fxn: implicated via orthology, IEA based on FXN (Hsa)
- Gapdh: marker via orthology, IEA based on Gapdh (Rno)
- Gapdhrt: marker via orthology, IEA based on Gapdh (Rno)
- Gapdhrt2: marker via orthology, IEA based on Gapdh (Rno)
- Gatb: implicated via orthology, IEA based on PET112 (Sce)
- Gcg: implicated via orthology, IEA based on GCG (Hsa)
- Gnai2: marker via orthology, IEA based on Gnai2 (Rno)
- Got1: marker via orthology, IEA based on Got1 (Rno)
- Gpx3: marker via orthology, IEA based on GPX3 (Hsa)
- Grk2: implicated via orthology, IEA based on Grk2 (Rno)
- Gsk3b: implicated via orthology, IEA based on Gsk3b (Rno)
- Gsr: marker via orthology, IEA based on Gsr (Rno)
- H2-Eb1: implicated via orthology, IEA based on HLA-DRB1 (Hsa)
- H2-Eb2: implicated via orthology, IEA based on HLA-DRB1 (Hsa)
- H2ax: implicated via orthology, IEA based on H2ax (Rno)
- Hc: implicated via orthology, IEA based on C5 (Rno)
- Hdac3 (histone deacetylase 3): implicated via orthology, IEA based on HDAC3 (Dme)
- Hfe: implicated via orthology, IEA based on HFE (Hsa)
- Hif1a: marker via orthology, IEA based on Hif1a (Rno)
- Hmgb1: implicated via orthology, IEA based on Hmgb1 (Rno)
- Hmox1: marker via orthology, IEA based on Hmox1 (Rno) | implicated via orthology, IEA based on HMOX1 (Hsa), Hmox1 (Rno)
- Hras: implicated via orthology, IEA based on Ras85D (Dme)
- Hrh3: implicated via orthology, IEA based on Hrh3 (Rno)
- Hsp90aa1: marker via orthology, IEA based on Hsp90aa1 (Rno)
- Hsp90b1: marker via orthology, IEA based on Hsp90b1 (Rno)
- Hspa1a: marker via orthology, IEA based on Hspa1b (Rno)
- Hspa1b: marker via orthology, IEA based on Hspa1b (Rno)
- Hspa5: marker via orthology, IEA based on Hspa5 (Rno)
- Htt: implicated via orthology, IEA based on HTT (Hsa)
- Icam1: marker via orthology, IEA based on Icam1 (Rno)
- Ifng: implicated, TAS (Tg(APCS-Ifng)5Imeg) PMID:17556594
- Igf1r: marker via orthology, IEA based on Igf1r (Rno)
- Il10 (interleukin 10): marker via orthology, IEA based on Il10 (Rno)
- Il18: implicated via orthology, IEA based on Il18 (Rno)
- Il18bp: implicated via orthology, IEA based on IL18BP (Hsa)
- Il1a: implicated via orthology, IEA based on IL1A (Hsa) | marker via orthology, IEA based on Il1a (Rno)
- Il1b (interleukin 1 beta): marker via orthology, IEA based on Il1b (Rno)
- Il1rl2: implicated via orthology, IEA based on Il1rl2 (Rno)
- Il1rn (interleukin 1 receptor antagonist): implicated via orthology, IEA based on IL1RN (Hsa)
- Il36rn (interleukin 36 receptor antagonist): implicated via orthology, IEA based on Il36rn (Rno)
- Il6: implicated via orthology, IEA based on Il6 (Rno)
- Il6ra: implicated via orthology, IEA based on IL6R (Hsa)
- Irak1: marker via orthology, IEA based on Irak1 (Rno)
- Irf9: marker via orthology, IEA based on IRF9 (Hsa)
- Itga7: implicated via orthology, IEA based on Itga7 (Rno)
- Jak2 (Janus kinase 2): implicated via orthology, IEA based on Jak2 (Rno)
- Jph1: implicated via orthology, IEA based on jp (Dme)
- Jph2: implicated via orthology, IEA based on jp (Dme)
- Jph3: implicated via orthology, IEA based on jp (Dme)
- Jph4: implicated via orthology, IEA based on jp (Dme)
- Jund: marker via orthology, IEA based on JUND (Hsa)
- Jup: implicated via orthology, IEA based on JUP (Hsa)
- Kat2a: implicated via orthology, IEA based on Gcn5 (Dme)
- Kat2b: implicated via orthology, IEA based on Gcn5 (Dme)
- Kcnj8: implicated via orthology, IEA based on Kcnj8 (Rno)
- Klf15: implicated via orthology, IEA based on Klf15 (Dme)
- Klk1: implicated via orthology, IEA based on KLK1 (Hsa)
- Klk1b1: implicated via orthology, IEA based on KLK1 (Hsa)
- Klk1b11: implicated via orthology, IEA based on KLK1 (Hsa)
- Klk1b16: implicated via orthology, IEA based on KLK1 (Hsa)
- Klk1b21: implicated via orthology, IEA based on KLK1 (Hsa)
- Klk1b22 (kallikrein 1-related peptidase b22): implicated via orthology, IEA based on KLK1 (Hsa)
- Klk1b24: implicated via orthology, IEA based on KLK1 (Hsa)
- Klk1b26: implicated via orthology, IEA based on KLK1 (Hsa)
- Klk1b27: implicated via orthology, IEA based on KLK1 (Hsa)
- Klk1b3: implicated via orthology, IEA based on KLK1 (Hsa)
- Klk1b4: implicated via orthology, IEA based on KLK1 (Hsa)
- Klk1b5: implicated via orthology, IEA based on KLK1 (Hsa)
- Klk1b8: implicated via orthology, IEA based on KLK1 (Hsa)
- Klk1b9: implicated via orthology, IEA based on KLK1 (Hsa)
- Klrk1: implicated via orthology, IEA based on Klrk1 (Rno)
- Kras: implicated via orthology, IEA based on Ras85D (Dme)
- Ldb3: implicated via orthology, IEA based on alp-1 (Cel)
- Lemd2: implicated, TAS (Lemd2<em1Eno>) PMID:36377660
- Lep (leptin): marker via orthology, IEA based on Lep (Rno)
- Lepr: marker via orthology, IEA based on Lepr (Rno)
- Lrp1: implicated, TAS (Lrp1<tm2Her>) PMID:24312398
- Lum: implicated via orthology, IEA based on Lum (Rno)
- Map1lc3a: marker via orthology, IEA based on Map1lc3a (Rno)
- Map2k6: implicated via orthology, IEA based on MAP2K6 (Hsa)
- Map3k5 (mitogen-activated protein kinase kinase kinase 5): marker via orthology, IEA based on Map3k5 (Rno)
- Map3k7: marker via orthology, IEA based on Map3k7 (Rno)
- Mapk1: implicated via orthology, IEA based on Mapk1 (Rno)
- Mapk3: implicated via orthology, IEA based on Mapk3 (Rno)
- Mapk8: marker via orthology, IEA based on Mapk8 (Rno)
- Mb: implicated via orthology, IEA based on Mb (Rno)
- Mbl1: implicated via orthology, IEA based on Mbl1 (Rno)
- Mbl2: implicated via orthology, IEA based on MBL2 (Hsa)
- Mcu: implicated via orthology, IEA based on mcu (Dre)
- Mdm2: marker via orthology, IEA based on Mdm2 (Rno)
- Mfn2: marker via orthology, IEA based on Mfn2 (Rno)
- Mif: implicated via orthology, IEA based on Mif (Rno)
- Mir433: marker via orthology, IEA based on MIR433 (Hsa)
- Mki67: implicated via orthology, IEA based on Mki67 (Rno)
- Mlycd: implicated via orthology, IEA based on MLYCD (Hsa)
- Mmp1a: marker via orthology, IEA based on Mmp1 (Rno) | implicated via orthology, IEA based on MMP1 (Hsa)
- Mmp1b: implicated via orthology, IEA based on MMP1 (Hsa)
- Mmp2: marker via orthology, IEA based on MMP2 (Hsa), Mmp2 (Rno)
- Mmp9: marker via orthology, IEA based on MMP9 (Hsa)
- mt-Tl1: implicated via orthology, IEA based on MT-TL1 (Hsa)
- Myc: marker via orthology, IEA based on Myc (Rno)
- Myd88: implicated via orthology, IEA based on Myd88 (Rno)
- Myh1: implicated via orthology, IEA based on Mhc (Dme)
- Myh13: implicated via orthology, IEA based on Mhc (Dme)
- Myh15: implicated via orthology, IEA based on Mhc (Dme)
- Myh2 (myosin, heavy polypeptide 2, skeletal muscle, adult): implicated via orthology, IEA based on Mhc (Dme)
- Myh3: implicated via orthology, IEA based on Mhc (Dme)
- Myh4: implicated via orthology, IEA based on Mhc (Dme)
- Myh6: implicated via orthology, IEA based on Mhc (Dme)
- Myh7: implicated via orthology, IEA based on MYH7 (Hsa), Mhc (Dme)
- Myh7b: implicated via orthology, IEA based on Mhc (Dme)
- Myh8: implicated via orthology, IEA based on Mhc (Dme)
- Myl4: implicated via orthology, IEA based on MYL4 (Hsa); IEA based on MYL4 (Hsa), Myl4 (Rno)
- Mylk2: marker via orthology, IEA based on Mylk2 (Rno)
- Ncam1: marker via orthology, IEA based on NCAM1 (Hsa)
- Ndufs1: implicated via orthology, IEA based on Ndufs1 (Rno)
- Nfe2l1: marker via orthology, IEA based on Nfe2l1 (Rno)
- Nfe2l2: marker via orthology, IEA based on Nfe2l2 (Rno)
- Nfkbia: implicated via orthology, IEA based on Nfkbia (Rno)
- Nono (non-POU-domain-containing, octamer binding protein): implicated via orthology, IEA based on NONO (Hsa)
- Nos1: marker via orthology, IEA based on Nos1 (Rno)
- Nos2 (nitric oxide synthase 2, inducible): marker via orthology, IEA based on Nos2 (Rno)
- Nos3: marker via orthology, IEA based on Nos3 (Rno) | implicated via orthology, IEA based on NOS3 (Hsa)
- Notch1: marker via orthology, IEA based on Notch1 (Rno)
- Nox1: marker via orthology, IEA based on Nox1 (Rno)
- Nppa: implicated via orthology, IEA based on Nppa (Rno)
- Nppb: implicated via orthology, IEA based on Nppb (Rno)
- Nppc: implicated via orthology, IEA based on Nppc (Rno)
- Npr3: implicated via orthology, IEA based on Npr3 (Rno)
- Npy1r (neuropeptide Y receptor Y1): marker via orthology, IEA based on Npy1r (Rno)
- Nras: implicated via orthology, IEA based on Ras85D (Dme)
- Nrg1: marker via orthology, IEA based on Nrg1 (Rno)
- Nrip1: implicated via orthology, IEA based on NRIP1 (Hsa)
- Nucleolin: marker via orthology, IEA based on Nucleolin (Rno)
- Olr1: implicated via orthology, IEA based on Olr1 (Rno)
- Oprd1: implicated via orthology, IEA based on Oprd1 (Rno)
- Oxt: implicated via orthology, IEA based on Oxt (Rno)
- P2ry12: implicated via orthology, IEA based on P2RY12 (Hsa)
- Pawr (pro-apoptotic WT1 regulator): implicated via orthology, IEA based on Pawr (Rno)
- Pcna: marker via orthology, IEA based on Pcna (Rno)
- Pde2a: marker via orthology, IEA based on Pde2a (Rno)
- Pdia3: marker via orthology, IEA based on Pdia3 (Rno)
- Pdlim5: implicated via orthology, IEA based on alp-1 (Cel)
- Pdlim7: implicated via orthology, IEA based on alp-1 (Cel)
- Pecam1: implicated via orthology, IEA based on Pecam1 (Rno)
- Pfn4: implicated via orthology, IEA based on chic (Dme)
- Phactr1: marker via orthology, IEA based on PHACTR1 (Hsa)
- Pik3cg: marker via orthology, IEA based on PIK3CG (Hsa)
- Plcd1: implicated via orthology, IEA based on Plcd1 (Rno)
- Pld2: implicated via orthology, IEA based on Pld2 (Rno)
- Pln: implicated via orthology, IEA based on Pln (Rno)
- Polg (polymerase (DNA directed), gamma): implicated via orthology, IEA based on POLG (Hsa)
- Pomt1: implicated via orthology, IEA based on POMT1 (Hsa)
- Ppara: implicated via orthology, IEA based on Ppara (Rno)
- Ppard: implicated via orthology, IEA based on Ppard (Rno)
- Ppargc1a: implicated, TAS (Tg(tetO-Ppargc1a)1Dpk) PMID:14726475
- Ppp1r13l: implicated via orthology, IEA based on PPP1R13L (Hsa)
- Ppp3ca: implicated via orthology, IEA based on Pp2B-14D (Dme)
- Ppp3cb: implicated via orthology, IEA based on Pp2B-14D (Dme)
- Ppp3cc: implicated via orthology, IEA based on Pp2B-14D (Dme)
- Prkaa2: marker via orthology, IEA based on Prkaa2 (Rno)
- Prkcb: implicated via orthology, IEA based on Prkcb (Rno)
- Prkcd: marker via orthology, IEA based on Prkcd (Rno)
- Prkg1 (protein kinase, cGMP-dependent, type I): implicated via orthology, IEA based on Prkg1 (Rno)
- Prkn: implicated via orthology, IEA based on park (Dme)
- Procr: implicated via orthology, IEA based on Procr (Rno)
- Ptger3: implicated via orthology, IEA based on Ptger3 (Rno)
- Ptgs2: implicated via orthology, IEA based on Ptgs2 (Rno)
- Qrsl1: implicated via orthology, IEA based on HER2 (Sce)
- Rad51: implicated via orthology, IEA based on Rad51 (Rno)
- Raf1: implicated via orthology, IEA based on RAF1 (Hsa), Raf (Dme)
- Rap1a: implicated via orthology, IEA based on Rap1a (Rno)
- Rela: implicated via orthology, IEA based on Rela (Rno)
- Rhoa: marker via orthology, IEA based on Rhoa (Rno)
- Rnls: implicated via orthology, IEA based on RNLS (Hsa)
- Rph3a (rabphilin 3A): implicated via orthology, IEA based on Rph (Dme)
- Rragc: implicated via orthology, IEA based on rragca (Dre)
- S100b: marker via orthology, IEA based on S100b (Rno)
- Sco1: implicated via orthology, IEA based on SCO2 (Sce)
- Sco2: implicated via orthology, IEA based on SCO2 (Sce)
- Sdha: implicated via orthology, IEA based on SDH1 (Sce)
- Selp: marker via orthology, IEA based on Selp (Rno)
- Serpina3a: implicated via orthology, IEA based on SERPINA3 (Hsa)
- Serpina3b: implicated via orthology, IEA based on SERPINA3 (Hsa)
- Serpina3c: implicated via orthology, IEA based on SERPINA3 (Hsa)
- Serpina3f: implicated via orthology, IEA based on SERPINA3 (Hsa)
- Serpina3g: implicated via orthology, IEA based on SERPINA3 (Hsa)
- Serpina3i: implicated via orthology, IEA based on SERPINA3 (Hsa)
- Serpina3j: implicated via orthology, IEA based on SERPINA3 (Hsa)
- Serpina3k: implicated via orthology, IEA based on SERPINA3 (Hsa)
- Serpina3m: implicated via orthology, IEA based on SERPINA3 (Hsa)
- Serpina3n: implicated via orthology, IEA based on SERPINA3 (Hsa)
- Serpine1: implicated via orthology, IEA based on Serpine1 (Rno)
- Serping1: implicated via orthology, IEA based on SERPING1 (Hsa)
- Sfrp2: marker via orthology, IEA based on Sfrp2 (Rno)
- Sgcd (sarcoglycan, delta (dystrophin-associated glycoprotein)): implicated via orthology, IEA based on Scgδ (Dme)
- Sgcg (sarcoglycan, gamma (dystrophin-associated glycoprotein)): implicated via orthology, IEA based on Scgδ (Dme)
- Sgcz: implicated via orthology, IEA based on Scgδ (Dme)
- Sh2b3: implicated via orthology, IEA based on Sh2b3 (Rno)
- Shh: marker via orthology, IEA based on Shh (Rno)
- Slc22a21: implicated via orthology, IEA based on SLC22A5 (Hsa)
- Slc22a5: implicated via orthology, IEA based on SLC22A5 (Hsa)
- Slc25a4: marker via orthology, IEA based on Slc25a4 (Rno)
- Slc2a1: marker via orthology, IEA based on Slc2a1 (Rno)
- Slc2a4: marker via orthology, IEA based on Slc2a4 (Rno)
- Slc31a1 (solute carrier family 31, member 1): implicated via orthology, IEA based on Ctr1A (Dme)
- Slc4a1: implicated via orthology, IEA based on slc4a1a (Dre)
- Slc6a6: implicated via orthology, IEA based on SLC6A6 (Hsa)
- Slc8a1: implicated via orthology, IEA based on Slc8a1 (Rno)
- Slc9a1: implicated via orthology, IEA based on Slc9a1 (Rno)
- Smad1: implicated via orthology, IEA based on SMAD1 (Hsa)
- Smad3: implicated via orthology, IEA based on Smad3 (Rno)
- Smad4: marker via orthology, IEA based on Smad4 (Rno)
- Sod1: implicated via orthology, IEA based on SOD1 (Hsa), Sod1 (Rno)
- Sod2 (superoxide dismutase 2, mitochondrial): implicated via orthology, IEA based on SOD2 (Hsa)
- Sord: marker via orthology, IEA based on Sord (Rno)
- Sparc: implicated via orthology, IEA based on SPARC (Dme)
- Sparcl1: implicated via orthology, IEA based on SPARC (Dme)
- Sphk1: implicated via orthology, IEA based on Sk1 (Dme), Sk2 (Dme)
- Sphk2: implicated via orthology, IEA based on Sk1 (Dme), Sk2 (Dme)
- Srf: implicated via orthology, IEA based on SRF (Hsa)
- Stat1: implicated via orthology, IEA based on Stat1 (Rno)
- Stat3: implicated via orthology, IEA based on Stat3 (Rno)
- Suv39h1: implicated via orthology, IEA based on Suv39h1 (Rno)
- Tab2: implicated via orthology, IEA based on TAB2 (Hsa)
- Tafazzin: implicated, TAS (Tafazzin<em1Xfa>) PMID:34129362
- Tbx20: implicated via orthology, IEA based on H15 (Dme), mid (Dme)
- Tek: marker via orthology, IEA based on Tek (Rno)
- Tert: marker via orthology, IEA based on Tert (Rno)
- Tgfb1: marker via orthology, IEA based on Tgfb1 (Rno)
- Thbs1: marker via orthology, IEA based on Thbs1 (Rno)
- Timp2: marker via orthology, IEA based on Timp2 (Rno)
- Timp4 (tissue inhibitor of metalloproteinase 4): marker via orthology, IEA based on Timp4 (Rno)
- Tlr2: marker via orthology, IEA based on Tlr2 (Rno)
- Tlr4: implicated via orthology, IEA based on Tlr4 (Rno)
- Tnc: marker via orthology, IEA based on Tnc (Rno)
- Tnf: marker via orthology, IEA based on Tnf (Rno)
- Tnni1: implicated via orthology, IEA based on wupA (Dme)
- Tnni2: implicated via orthology, IEA based on wupA (Dme)
- Tnni3: implicated via orthology, IEA based on wupA (Dme)
- Tnnt1 (troponin T1, skeletal, slow): implicated via orthology, IEA based on up (Dme)
- Tnnt2: implicated via orthology, IEA based on tnnt2a (Dre), up (Dme)
- Tnnt3: implicated via orthology, IEA based on up (Dme)
- Trp53: marker via orthology, IEA based on Tp53 (Rno)
- Tshr: implicated via orthology, IEA based on TSHR (Hsa)
- Ucn: implicated via orthology, IEA based on Ucn (Rno)
- Ucp2 (uncoupling protein 2 (mitochondrial, proton carrier)): marker via orthology, IEA based on Ucp2 (Rno)
- Ucp3: marker via orthology, IEA based on Ucp3 (Rno)
- Uts2: marker via orthology, IEA based on UTS2 (Hsa), Uts2 (Rno) | implicated via orthology, IEA based on Uts2 (Rno)
- Uts2r: marker via orthology, IEA based on Uts2r (Rno)
- Vcam1: marker via orthology, IEA based on Vcam1 (Rno)
- Vcan: marker via orthology, IEA based on Vcan (Rno)
- Xdh: implicated via orthology, IEA based on Xdh (Rno)
- Xiap: marker via orthology, IEA based on Xiap (Rno)
